pancreatic cancer
Drosophila melanogaster, Alliance of Genome Resources disease annotations

An endocrine gland cancer located in the pancreas.

Identifier: DOID:1793
Synonyms: cancer of pancreas; cancer of the pancreas; malignant neoplasm of body of pancreas; malignant neoplasm of head of pancreas; malignant neoplasm of tail of pancreas; pancreas cancer
Parent terms: is a endocrine gland cancer; is a Pancreatic Neoplasms
Child terms with annotated genes: malignant exocrine pancreas neoplasm (98); pancreatic endocrine carcinoma (9); islet cell tumor (11); non-functioning pancreatic endocrine tumor (1)
Evidence codes: IEA electronic annotation

Associated genes (148):
- agt (O-6-alkylguanine-DNA alkyltransferase): marker via orthology, IEA based on MGMT (Hsa)
- Akt (Akt kinase): implicated via orthology, IEA based on AKT1 (Hsa) | marker via orthology, IEA based on AKT1 (Hsa)
- Aldh (Aldehyde dehydrogenase): implicated via orthology, IEA based on ALDH2 (Hsa)
- alpha4GT1 (alpha1,4-galactosyltransferase 1): marker via orthology, IEA based on A4GNT (Hsa)
- alpha4GT2 (alpha1,4-galactosyltransferase 2): marker via orthology, IEA based on A4GNT (Hsa)
- Apc (APC-like): implicated via orthology, IEA based on APC (Hsa)
- Apc2 (Adenomatous polyposis coli 2): implicated via orthology, IEA based on APC (Hsa)
- Arpc1 (Actin-related protein 2/3 complex, subunit 1): implicated via orthology, IEA based on ARPC1A (Hsa)
- atms (antimeros): implicated via orthology, IEA based on PAF1 (Sce)
- babo (baboon): implicated via orthology, IEA based on ACVR1B (Hsa)
- Bhmt (Betaine-homocysteine S-methyltransferase): implicated via orthology, IEA based on MTR (Hsa)
- Bx42 (Bx42): implicated via orthology, IEA based on SNW1 (Hsa)
- capt (capulet): marker via orthology, IEA based on CAP1 (Hsa)
- Cat (Catalase): marker via orthology, IEA based on CAT (Hsa)
- CatB (Catalase B): marker via orthology, IEA based on CAT (Hsa)
- CCKLR-17D1 (Cholecystokinin-like receptor at 17D1): marker via orthology, IEA based on CCKAR (Hsa), Cckar (Rno), Cckbr (Rno); IEA based on Cckbr (Rno) | implicated via orthology, IEA based on Cckbr (Rno); IEA based on CCKBR (Hsa)
- CCKLR-17D3 (Cholecystokinin-like receptor at 17D3): implicated via orthology, IEA based on CCKBR (Hsa); IEA based on Cckbr (Rno) | marker via orthology, IEA based on Cckbr (Rno); IEA based on CCKAR (Hsa), Cckar (Rno), Cckbr (Rno)
- cd (cardinal): implicated via orthology, IEA based on MPO (Hsa)
- Cdc42 (Cell division cycle 42): marker via orthology, IEA based on CDC42 (Hsa)
- Cdk4 (Cyclin-dependent kinase 4): marker via orthology, IEA based on CDK4 (Hsa), Cdk4 (Rno)
- CG10211 (uncharacterized protein): implicated via orthology, IEA based on MPO (Hsa)
- CG10621 (uncharacterized protein): implicated via orthology, IEA based on MTR (Hsa)
- CG13133 (uncharacterized protein): implicated via orthology, IEA based on HSPB1 (Hsa)
- CG14882 (uncharacterized protein): implicated via orthology, IEA based on MTRR (Hsa)
- CG31115 (uncharacterized protein): marker via orthology, IEA based on MTAP (Hsa)
- CG3226 (uncharacterized protein): marker via orthology, IEA based on CACYBP (Hsa)
- CG4461 (uncharacterized protein): implicated via orthology, IEA based on HSPB1 (Hsa)
- CG4789 (uncharacterized protein): implicated via orthology, IEA based on RABL3 (Hsa)
- CG7483 (uncharacterized protein): marker via orthology, IEA based on EIF4A3 (Hsa)
- CG7560 (uncharacterized protein): implicated via orthology, IEA based on MTHFR (Hsa)
- CG8668 (uncharacterized protein): marker via orthology, IEA based on B3GALT5 (Hsa)
- CG8673 (uncharacterized protein): marker via orthology, IEA based on B3GALT5 (Hsa)
- Cirl (Calcium-independent receptor for alpha-latrotoxin): marker via orthology, IEA based on ADGRE5 (Hsa)
- CycD (Cyclin D): implicated via orthology, IEA based on CCND1 (Hsa) | marker via orthology, IEA based on CCND1 (Hsa)
- CycG (Cyclin G): implicated via orthology, IEA based on CCNG1 (Hsa)
- cysu (Curly Su): implicated via orthology, IEA based on MPO (Hsa)
- Cyt-c-d (Cytochrome c distal): implicated via orthology, IEA based on CYCS (Hsa)
- Cyt-c-p (Cytochrome c proximal): implicated via orthology, IEA based on CYCS (Hsa)
- Dad (Daughters against dpp): marker via orthology, IEA based on SMAD7 (Hsa)
- Dark (Death-associated APAF1-related killer): marker via orthology, IEA based on APAF1 (Hsa)
- Daxx (Daxx-like protein): marker via orthology, IEA based on DAXX (Hsa)
- Dif (Dorsal-related immunity factor): marker via orthology, IEA based on RELA (Hsa)
- dl (dorsal): marker via orthology, IEA based on RELA (Hsa)
- DNAlig3 (DNA ligase 3): implicated via orthology, IEA based on LIG3 (Hsa)
- DNAlig4 (DNA ligase 4): implicated via orthology, IEA based on LIG4 (Hsa)
- E(z) (Enhancer of zeste): marker via orthology, IEA based on Ezh2 (Rno)
- E2f1 (E2F transcription factor 1): marker via orthology, IEA based on E2f1 (Rno)
- Egfr (Epidermal growth factor receptor): implicated via orthology, IEA based on EGFR (Hsa)
- emb (embargoed): marker via orthology, IEA based on XPO1 (Hsa)
- Eph (Eph receptor tyrosine kinase): implicated via orthology, IEA based on EPHA3 (Hsa)
- Ercc1 (Ercc1): implicated via orthology, IEA based on ERCC1 (Hsa)
- Fas2 (Fasciclin 2): marker via orthology, IEA based on NCAM1 (Hsa) | implicated via orthology, IEA based on NCAM1 (Hsa)
- Fdh (Formaldehyde dehydrogenase): implicated via orthology, IEA based on ADH1C (Hsa)
- Galphas (G protein alpha subunit s): marker via orthology, IEA based on GNAS (Hsa)
- grp (grapes): implicated via orthology, IEA based on CHEK1 (Hsa)
- HDAC1 (Histone deacetylase 1): marker via orthology, IEA based on HDAC1 (Hsa)
- Hml (Hemolectin): marker via orthology, IEA based on MUC5AC (Hsa), MUC6 (Hsa)
- Hrd3 (HMG-coA reductase degradation 3): implicated via orthology, IEA based on SEL1L (Hsa)
- Hs3st-B (Heparan sulfate 3-O sulfotransferase-B): implicated via orthology, IEA based on HS3ST2 (Hsa)
- if (inflated): implicated via orthology, IEA based on ITGA4 (Hsa), ITGA9 (Hsa)
- Ilk (Integrin linked kinase): implicated via orthology, IEA based on ILK (Hsa)
- InR (Insulin-like receptor): implicated via orthology, IEA based on IGF1R (Hsa)
- ItgaPS4 (Integrin alphaPS4 subunit): implicated via orthology, IEA based on ITGA11 (Hsa), ITGA9 (Hsa)
- ItgaPS5 (Integrin alphaPS5 subunit): implicated via orthology, IEA based on ITGA11 (Hsa)
- l(2)efl (lethal (2) essential for life): implicated via orthology, IEA based on HSPB1 (Hsa)
- Lkb1 (Lkb1 kinase): implicated via orthology, IEA based on STK11 (Hsa)
- Manf (Mesencephalic astrocyte-derived neurotrophic factor): implicated via orthology, IEA based on MANF (Hsa)
- Med (Medea): implicated via orthology, IEA based on SMAD4 (Hsa)
- mei-41 (meiotic 41): implicated via orthology, IEA based on ATR (Hsa)
- mei-9 (meiotic 9): implicated via orthology, IEA based on ERCC4 (Hsa)
- Meltrin (meltrin): marker via orthology, IEA based on ADAM15 (Hsa), ADAM9 (Hsa)
- Mgat4a (alpha-1,3-mannosyl-glycoprotein 4-beta-N-acetylglucosaminyltransferase a): marker via orthology, IEA based on MGAT4A (Hsa)
- mil (milkah): implicated via orthology, IEA based on NAP1L1 (Hsa)
- Mkk4 (MAP kinase kinase 4): implicated via orthology, IEA based on MAP2K4 (Hsa)
- Mnn1 (Menin 1): implicated via orthology, IEA based on MEN1 (Hsa)
- MRP (Multidrug-Resistance like Protein 1): marker via orthology, IEA based on ABCC2 (Hsa); IEA based on ABCC3 (Hsa)
- Mtap (Methylthioadenosine phosphorylase): marker via orthology, IEA based on MTAP (Hsa)
- mTor (mechanistic Target of rapamycin): implicated via orthology, IEA based on Mtor (Rno)
- Muc11A (Mucin 11A): implicated via orthology, IEA based on MUC1 (Hsa) | marker via orthology, IEA based on MUC1 (Hsa)
- Muc12Ea (Mucin 12Ea): marker via orthology, IEA based on MUC1 (Hsa) | implicated via orthology, IEA based on MUC1 (Hsa)
- Nap1 (Nucleosome assembly protein 1): implicated via orthology, IEA based on NAP1L1 (Hsa)
- nec (necrotic): marker via orthology, IEA based on SERPINA1 (Hsa)
- Nos (Nitric oxide synthase): marker via orthology, IEA based on NOS2 (Hsa)
- Nrg (Neuroglian): implicated via orthology, IEA based on L1CAM (Hsa)
- Oatp33Ea (Organic anion transporting polypeptide 33Ea): marker via orthology, IEA based on SLCO2B1 (Hsa)
- Oatp58Db (Organic anion transporting polypeptide 58Db): marker via orthology, IEA based on SLCO2B1 (Hsa)
- Ogg1 (8-oxoguanine DNA glycosylase): implicated via orthology, IEA based on OGG1 (Hsa)
- okr (okra): implicated via orthology, IEA based on RAD54L (Hsa)
- p53 (p53): implicated via orthology, IEA based on TP53 (Hsa)
- pan (pangolin): implicated via orthology, IEA based on TCF7L2 (Hsa)
- Pc (Polycomb): marker via orthology, IEA based on CBX7 (Hsa)
- Psc (Posterior sex combs): marker via orthology, IEA based on BMI1 (Hsa)
- ptc (patched): marker via orthology, IEA based on PTCH1 (Hsa)
- put (punt): marker via orthology, IEA based on ACVR2A (Hsa)
- Pvr (PDGF- and VEGF-receptor related): implicated via orthology, IEA based on KDR (Hsa), PDGFRA (Hsa) | marker via orthology, IEA based on PDGFRA (Hsa)
- Pxt (Peroxinectin-like): implicated via orthology, IEA based on MPO (Hsa)
- Raf (Raf oncogene): implicated via orthology, IEA based on BRAF (Hsa)
- RapGAP1 (Rap GTPase activating protein 1): marker via orthology, IEA based on RAP1GAP (Hsa)
- Ras85D (Ras oncogene at 85D): implicated via orthology, IEA based on KRAS (Hsa)
- Ret (Ret oncogene): marker via orthology, IEA based on RET (Hsa)
- RnrS (Ribonucleoside diphosphate reductase small subunit): implicated via orthology, IEA based on RRM2 (Hsa)
- run (runt): implicated via orthology, IEA based on RUNX3 (Hsa)
- RunxA (Runt related A): implicated via orthology, IEA based on RUNX3 (Hsa)
- RunxB (Runt related B): implicated via orthology, IEA based on RUNX3 (Hsa)
- sax (saxophone): marker via orthology, IEA based on ACVR1 (Hsa)
- scb (scab): implicated via orthology, IEA based on ITGA11 (Hsa), ITGA9 (Hsa)
- smo (smoothened): marker via orthology, IEA based on SMO (Hsa)
- Smox (Smad on X): implicated via orthology, IEA based on SMAD3 (Hsa) | marker via orthology, IEA based on SMAD2 (Hsa)
- sn (singed): marker via orthology, IEA based on FSCN1 (Hsa)
- Sod1 (Superoxide dismutase 1): marker via orthology, IEA based on SOD1 (Hsa)
- Sod2 (Superoxide dismutase 2 (Mn)): implicated via orthology, IEA based on SOD2 (Hsa) | marker via orthology, IEA based on SOD2 (Hsa)
- Sod3 (Superoxide dismutase 3): marker via orthology, IEA based on SOD1 (Hsa)
- spn-A (spindle A): marker via orthology, IEA based on Rad51 (Rno)
- spn-B (spindle B): implicated via orthology, IEA based on XRCC3 (Hsa)
- Spn27A (Serpin 27A): marker via orthology, IEA based on SERPINA1 (Hsa)
- Spn28B (Serpin 28B): marker via orthology, IEA based on SERPINA1 (Hsa)
- Spn28Da (Serpin 28Da): marker via orthology, IEA based on SERPINA1 (Hsa)
- Spn28Db (Serpin 28Db): marker via orthology, IEA based on SERPINA1 (Hsa)
- Spn28Dc (Serpin 28Dc): marker via orthology, IEA based on SERPINA1 (Hsa)
- Spn28F (Serpin 28F): marker via orthology, IEA based on SERPINA1 (Hsa)
- Spn31A (Serpin 31A): marker via orthology, IEA based on SERPINA1 (Hsa)
- Spn38F (Serpin 38F): marker via orthology, IEA based on SERPINA1 (Hsa)
- Spn42Dd (Serpin 42Dd): marker via orthology, IEA based on SERPINA1 (Hsa)
- Spn43Aa (Serpin 43Aa): marker via orthology, IEA based on SERPINA1 (Hsa)
- Spn47C (Serpin 47C): marker via orthology, IEA based on SERPINA1 (Hsa)
- Spn53F (Serpin 53F): marker via orthology, IEA based on SERPINA1 (Hsa)
- Spn55B (Serpin 55B): marker via orthology, IEA based on SERPINA1 (Hsa)
- Spn88Ea (Serpin 88Ea): marker via orthology, IEA based on SERPINA1 (Hsa)
- Spn88Eb (Serpin 88Eb): marker via orthology, IEA based on SERPINA1 (Hsa)
- spo (spook): implicated via orthology, IEA based on CYP17A1 (Hsa)
- Spx (Spliceosomal protein on the X): marker via orthology, IEA based on SF3B4 (Hsa)
- ss (spineless): marker via orthology, IEA based on AHR (Hsa)
- stv (starvin): marker via orthology, IEA based on BAG3 (Hsa), BAG4 (Hsa)
- su(r) (suppressor of rudimentary): marker via orthology, IEA based on DPYD (Hsa) | implicated via orthology, IEA based on DPYD (Hsa)
- tefu (telomere fusion): marker via orthology, IEA based on ATM (Hsa) | implicated via orthology, IEA based on ATM (Hsa)
- Tsp (Thrombospondin): marker via orthology, IEA based on THBS1 (Hsa) | implicated via orthology, IEA based on THBS1 (Hsa)
- Uck (Uridine-cytidine kinase): marker via orthology, IEA based on UCK2 (Hsa)
- Ugt302K1 (UDP-glycosyltransferase family 302 member K1): implicated via orthology, IEA based on UGT1A7 (Hsa)
- Ugt35C1 (UDP-glycosyltransferase family 35 member C1): implicated via orthology, IEA based on UGT1A7 (Hsa)
- Ugt49B2 (UDP-glycosyltransferase family 49 member B2): implicated via orthology, IEA based on UGT1A7 (Hsa)
- usp (ultraspiracle): implicated via orthology, IEA based on RXRA (Hsa)
- Vhl (von Hippel-Lindau): implicated via orthology, IEA based on VHL (Hsa)
- Wnt4 (Wnt oncogene analog 4): implicated via orthology, IEA based on WNT9A (Hsa)
- XNP (XNP): marker via orthology, IEA based on ATRX (Hsa)
- Xpc (Xeroderma pigmentosum, complementation group C): implicated via orthology, IEA based on XPC (Hsa)
- Xpd (Xeroderma pigmentosum D): implicated via orthology, IEA based on ERCC2 (Hsa)
- XRCC1 (XRCC1): implicated via orthology, IEA based on XRCC1 (Hsa)
- Xrcc2 (X-ray repair cross complementing 2): implicated via orthology, IEA based on XRCC2 (Hsa)

Further genes annotated to more specific terms (57):
Acer, Ance, Ance-2, Ance-3, Ance-4, Ance-5, AnxB10, AnxB9, AstC-R1, awd, bsk, Btnd, Calr, CG31482, CG32750, CG32751, CG3355, CG4613, CG7882, Chd3, CycE, Dsor1, eEF5, gig, Got1,
GstT1, GstT2, GstT3, GstT4, hop, Hrb87F, Hrb98DE, Hsc70-1, Hsc70-4, Kdm2, l(2)k09022, Mcm7, Mi-2, Myc, Pi3K21B, Pld, Psi, Ptp10D, Ptp4E, Rac1, Rac2, Rala, Rel, rl, Rlip,
Sce, Src42A, sut1, sut2, sut3, toy, vanin-like
